Organism: Homo sapiens
Source: Human Reference Atlas ASCT+B tables
Organ: liver
References: PMID:28289707; https://doi.org/10.1172/jci.insight.90063

Gene markers (2):
TBX21, EOMES

Protein markers (5):
- CXCR6 (C-X-C motif chemokine receptor 6)
- CD69 (CD69 molecule)
- ITGAE (integrin subunit alpha E)
- ITGA1 (integrin subunit alpha 1)
- NCAM1 (neural cell adhesion molecule 1)

Cell type: Eomes low Liver NK cell, liver
Located in: hepatic Lobule
